Organism: Homo sapiens
Source: Harmonizome dataset DrugBank Drug Targets
Set type: drug
Association: protein-drug associations by manual literature curation
Measurement: association by literature curation

Genes (9):
CYC1, UQCR10, UQCR11, UQCRB, UQCRC1, UQCRC2, UQCRFS1, UQCRH, UQCRQ

Gene set: 5-n-undecyl-6-hydroxy-4,7-dioxobenzothiazole
Link: http://www.drugbank.ca/drugs/DB04799
